abnormal cardiogenic mesoderm morphology
Mus musculus, Mouse Genome Informatics, Mammalian Phenotype annotations of single-gene genotypes

any structural anomaly of the splanchnic mesoderm in the cardiogenic region where the heart develops; it gives rise to endocardial heart tubes that fuse to form the primordial cardiac tube, the heart primordium

Identifier: MP:0012278
Synonyms: abnormal cardiac mesoderm morphology; abnormal cardiac mesoderm primordium morphology
Parent terms: is a abnormal cardiovascular development; is a abnormal mesoderm morphology

Genes whose perturbation gives this phenotype (3):
- Mesp1 (mesoderm posterior 1): Mesp1<tm3Ysa>/Mesp1<tm3Ysa> PMID:10393122
- Fgf8 (fibroblast growth factor 8): Fgf8<tm1Jyhl>/Fgf8<tm1Jyhl> PMID:17507393
- Gng5 (G protein subunit gamma 5): Gng5<tm1.1Rbs>/Gng5<tm1.1Rbs> PMID:24599258
